# Broad chin

Organism: Homo sapiens
Source: Human Phenotype Ontology gene annotations

Increased width of the midpoint of the mandible (mental protuberance) and overlying soft tissue.

Genes with this phenotype in their diseases (16):
- GTF3C3 (general transcription factor IIIC subunit 3): neurodevelopmental disorder with dysmorphic facies, brain anomalies, and seizures (OMIM:621201, 2/12)
- ELFN1 (extracellular leucine rich repeat and fibronectin type III domain containing 1): Dursun-Ozgul neurodevelopmental syndrome (OMIM:621344, 6/6)
- BORCS8 (BLOC-1 related complex subunit 8): neurodegeneration, infantile-onset, with optic atrophy and brain abnormalities (OMIM:620987, 1/4)
- KDM6B (lysine demethylase 6B): neurodevelopmental disorder with coarse facies and mild distal skeletal abnormalities (OMIM:618505, 1/1)
- CTCF (CCCTC-binding factor): CTCF-related neurodevelopmental disorder (OMIM:615502, 1/46)
- LMX1B (LIM homeobox transcription factor 1 beta): 9q33.3q34.11 microdeletion syndrome (ORPHA:495818, very frequent)
- STEEP1 (STING1 ER exit protein 1): intellectual developmental disorder, X-linked 107 (OMIM:301013, 1/6)
- WAC (WW domain containing adaptor with coiled-coil): Facial dysmorphism-developmental delay-behavioral abnormalities syndrome due to WAC point mutation (ORPHA:466950, occasional)
- KANSL1 (KAT8 regulatory NSL complex subunit 1): Koolen-de Vries syndrome (OMIM:610443, 9/22)
- GON4L (gon-4 like): Li-Takada-Miyake syndrome (OMIM:621212, 1/3)
- EBF3 (EBF transcription factor 3): hypotonia, ataxia, and delayed development syndrome (OMIM:617330, 5/8)
- DYRK1A (dual specificity tyrosine phosphorylation regulated kinase 1A): DYRK1A-related intellectual disability syndrome due to 21q22.13q22.2 microdeletion (ORPHA:268261, occasional)
- SRRM2 (serine/arginine repetitive matrix 2): intellectual developmental disorder, autosomal dominant 72 (OMIM:620439, 6/22)
- SLC12A2 (solute carrier family 12 member 2): Kilquist syndrome (OMIM:619080, 1/1)
- STXBP1 (syntaxin binding protein 1): 9q33.3q34.11 microdeletion syndrome (ORPHA:495818, very frequent)
- TAF1 (TATA-box binding protein associated factor 1): intellectual developmental disorder, X-linked, syndromic 33 (OMIM:300966)

Identifier: HP:0011822
Synonyms: Increased width of chin; Increased width of menton region; Wide chin
Parent terms: is a Abnormality of the chin
